Organism: Homo sapiens
Source: Harmonizome dataset GO Biological Process Annotations 2025
Set type: biological process
Association: gene-biological process associations from curated gene annotations
Measurement: association by literature curation

Genes (263):
PCGF6, NIPBL, SATB1, MTF2, DEK, ZNHIT1, YEATS2, TFPT, SATB2, GATAD2B, KDM5B, RYBP, CHD1L, INO80D, BRD9, KDM5C, EZHIP, DDX23, HIRA, PAXIP1, ZNF827, BAZ1A, ACTR8, MSL2, POTEF,
NUDT5, HNRNPC, PRMT3, RAD50, PHF8, CHEK1, NFRKB, KDM4B, SMARCAD1, PCGF1, SFPQ, KDM2B, PML, USP15, PCGF2, KDM2A, DTX3L, CBX3, MYSM1, ACTL6B, HDAC1, HDAC6, SIRT6, SMARCC1, SLFN11,
BRD4, BRCA1, CHRAC1, DPF2, TADA2A, MTA1, RUVBL1, SMARCA5, PADI2, CHD6, HCFC1, RUVBL2, HDAC2, PER1, CECR2, GATAD2A, BRDT, UIMC1, BCL7A, ACTL6A, FOXP3, BICRAL, SMARCA4, SF3B1, CGGBP1,
MYC, DMAP1, SMARCD2, BRD7, KDM1A, MRE11, PER2, METTL23, GATAD1, SMARCD3, KDM5D, INO80B, JARID2, SUPT6H, SIRT2, MTA2, MTA3, BAZ1B, ZBTB1, NR5A2, CHD1, VRK1, PRMT5, H1-8, APLF,
SIRT1, MYO1E, SART3, CHD3, BRD2, NPM2, GPX1, CTCF, SKP1, KDM6B, ZNF274, SUDS3, BRD1, CARM1, ARTN, KAT2B, UHRF1, MCRS1, MCM3AP, PARP2, BABAM1, PHF2, DSCAM, PRMT2, TNP1,
DAXX, ARID2, ACTR5, BICRA, PSIP1, SETD4, KDM4E, BAZ2A, KMT2E, KAT2A, PHF1, HDAC9, UCHL5, CHD4, POLE3, LIN54, SUV39H2, RING1, SMARCD1, GLYR1, PIH1D1, RNF168, PHC1, BPTF, HDGFL1,
SRPK2, PHF10, DPEP2, CHTOP, HCFC2, PADI4, SIRT7, BCL7C, SS18, IWS1, PRIMPOL, HDAC3, BRD3, WAC, USP51, FOXA1, ATRX, DPEP3, COMMD3-BMI1, YEATS4, FBXL19, RNF8, EHMT2, MACROH2A1, RNF2,
PHB1, TDG, ZNF83, ARID1B, ERCC6, RBBP7, JMJD6, RBBP4, GLMN, ARID1A, TET1, BRCC3, CFDP1, COPRS, ACTR6, EZH1, RSF1, EHMT1, TRRAP, PRMT1, USP3, DDX56, INO80E, H3C7, PWWP2B,
SMARCE1, TAF6L, YY1, VPS72, BCL7B, SMARCA2, KDM5A, ASF1A, KDM4A, RB1, PRMT8, C6orf89, ESR1, PRMT9, UBR5, HIPK2, SMARCC2, HDAC10, HDGFL2, BARD1, INO80C, SRCAP, PRMT6, ZBTB7A, HDAC4,
KDM4F, BCOR, NPM1, INO80, KDM6A, MYBBP1A, ZNF335, TADA2B, TRIP12, PBRM1, HDAC5, CHD7, KAT5, SOX9, KDM4C, NPM3, KDM7A, DPF3, CHD8, SETD2, DPF1, UBE2A, KDM4D, NFAT5, HDAC7,
TOP1, MORC2, PRMT7, PWWP2A, CDK9, HDAC11, BAZ2B, MIER1, PKN1, REST, HDGF, SMARCB1, SMARCA1

Gene list: chromatin remodeling
Dynamic structural changes to eukaryotic chromatin occurring throughout the cell division cycle. These changes range from the local changes necessary for transcriptional regulation to global changes necessary for chromosome segregation. (Gene Ontology, GO_0006338)
Link: http://amigo.geneontology.org/amigo/term/GO:0006338
